Regulon: AT1G28160 binding targets
Species: Arabidopsis thaliana
Database: Plant Cistrome DAP-seq (O'Malley et al. 2016)
Family: AP2EREBP
Product: Integrase-type DNA-binding superfamily protein
GEO sample: GSM1925020
Assay: DAP-seq on native, methylated leaf genomic DNA
Peaks: 1110
Target rule: peak summit from 1,000 bp upstream to 200 bp downstream of the gene start

Genes with a peak near their start (415):
AT3G28330, AT5G10700, GSL1, AT4G38552, PDS1, UDG4, AT1G04445, DRT102, AT3G09630, TEL2, AT2G15630, AT1G65080, AT2G01480, PHOT2, AT2G02410, AT1G47497, emb2737, AT5G62200, MGT4, AT1G70650, AT1G15810, AT5G14720, MKK5, AT2G46308, AT3G48810,
AT2G48080, AT3G61825, ANT1, AT5G64090, TERT, AT2G23321, COAD, HKL3, SAMBA, AT5G66440, AT1G12030, TRM25, AT3G55680, NRAMP1, AT3G45880, SOS5, TIL1, AT1G11930, PP2-B10, AT3G59068, AT3G60410, AT5G60460, AT2G33550, AT2G22270, AT1G20310,
LEW3, AT1G65030, LOH1, AT1G15825, XT1, AT5G08720, AT3G52105, AT1G11640, AT3G18230, STN8, AT3G41761, AT2G44255, CLPP6, NTT, AT5G14230, LSU3, ERL2, AT3G48800, NTMC2T5.1, AT1G71280, AT1G72530, AGT2, SHW1, AT3G55690, CFM2,
AT1G78910, AT2G33180, AT3G10526, AT5G16235, AT1G65070, AT5G12010, AT1G66820, E2F3, ERF11, PHB3, AT4G29310, AT3G12290, ASA2, Phox4, SLP1, AT5G17070, AT5G03660, HVA22K, AT5G05480, AT2G25760, RBR1, AT3G61010, SKOR, AT1G55880, ELF9,
GEK1, MKS1, AT3G50140, TT5, DHNAT2, AT2G46490, AT5G19025, AT2G02061, ORP1A, AT5G62080, AT5G49138, AT2G25800, CPNIFS, AT3G23940, EXO70B2, PRMT10, 2-Cys Prx B, ALKBH2, SIGF, CSLB01, AT1G65020, HAG1, AT2G35920, AT5G25800, AT3G03890,
ABCB29, EMB2771, PDIL5-1, AT3G01520, EXO84B, AT4G34265, NAP12, RLK902, EDA9, AT1G12500, AVA-P4, AT1G27880, AT3G02740, ENODL19, AT5G04160, AT3G27340, AT3G11591, AT3G27416, AT2G16510, KUF1, SK20, PCFS4, AT1G20910, AT3G07910, AT2G43140,
AT1G05380, AT2G21290, SPPL5, AT2G02400, AT1G67470, AT1G20100, TMM, AT2G04235, AT2G04790, PTP1, AT4G34290, ATPC2, AT1G18270, BSK1, PYL13, AT2G20360, AT1G73320, AT2G21690, ABO5, DER2.1, CKB1, AT2G40760, AT2G04230, AT4G25386, ISPF,
PME3, AT5G65180, AT3G29300, GLT1, NDL1, AT5G62650, AT1G65950, AT3G04650, AT1G18280, AT5G67010, AT5G61490, AT1G48750, AT3G05570, CAT6, AT4G31010, AT1G63980, EMB2219, AT5G55580, ABCB12, AT3G50270, TIM23-2, TAFII21, FRI, AT1G13380, RAPTOR1,
AT3G47830, AT2G28920, AT4G02370, HEB1, AGO3, PnsL4, AT5G01910, RS2Z32, SMT3, AT4G17760, SPL2, WRKY7, AT3G27420, RAP2.9, AT2G23390, AT3G27330, AHG2, AT2G31018, AT5G67170, AT5G19370, B73, AT3G26700, AT5G64320, AT1G71850, XID,
KT5, AT4G10950, AT5G18210, AT1G34315, AT5G61340, AT3G21215, AT3G57700, AFH14, EMB2421, HSF1, UPL1, OTP43, AT3G01360, ALY1, ENODL18, AT1G56180, Tic20-I, NTRB, SAR1, ENODL17, PTR1, FLA17, AT2G37980, AT4G13720, AT4G05090,
ABCG19, SYN1, AT3G26147, OFP12, AT1G13820, HMA5, AT4G07950, AT5G15070, ROS3, AT1G51370, AT3G50790, AT3G10680, WTF1, CBSX4, NTRA, NF-YC7, AT5G43960, AT2G32600, AT4G01328, AT4G11870, AT1G23390, AT3G45770, AT3G45740, AT1G04945, PP2-B1,
AT1G72790, ERF10, EIF2, ATRER1C1, AT2G19572, AT3G62710, LACS6, CAT5, AT4G02760, TMN7, RIN1, AT3G58110, AT3G60200, NUP1, AT5G15060, AT5G51380, AT1G71370, AT2G41905, AT1G33250, AT5G20580, AT2G34970, AT2G20920, AT3G15780, LRX3, AT5G59770,
AT1G23300, SECE1, AT1G54700, TIM9, AT1G04930, MED22B, SDH2-2, TRXF1, AT5G44540, AT3G19630, TAPX, PEX19-2, ATVPS33, AT1G33415, AT5G53850, COL5, AT1G53780, AT5G19900, AT5G17560, PIN1, AT1G68200, EPS1, AT5G01881, AT1G15900, MIR777,
AT2G04090, XXT4, AT4G02820, AT1G30800, AT5G10710, AT1G02370, AT1G77480, AT4G04925, AT1G71290, AT1G11540, AT3G14172, FD1, AT2G01023, AT2G02370, AT5G16860, KAT3, KRP2, AT1G11630, AT1G42480, AT5G55060, AT3G54630, AT1G07500, AT3G28950, MAPKKK18, AT5G11310,
DEAR2, STT3A, SULA, AT5G06280, ATH9, AT5G47090, AGP23, AT5G40645, APX1, AT1G07885, AT1G74929, AT5G03460, MYB120, MRH2, PEX13, ATERDJ3A, PSAD-2, TAF15b, GAD2, AT1G14780, AT2G21700, AT3G04890, AT1G55890, AT5G26180, AT2G41760,
LBD4, AT5G67020, UBP18, AT1G75000, AT5G50780, AT3G05937, LBD11, AT4G16748, AT3G44950, AT1G14345, TOM22-V, LSP1, RSW10, AT4G38560, AT5G27370, AT2G13440, AT5G20660, RHA3A, AGO2, AT3G54510, AT5G22340, AT1G20290, AT1G08710, AT3G60897, AT5G19050,
PP2-A1, AT3G15200, AT5G05550, FDM1, AT2G41225, AT4G21820, AT5G02960, FOLT1, AT1G18680, AT2G31410, AT1G80831, AT1G03810, CXIP4, AT4G01040, SK13
